Gene list: anterior nucleus of pulvinar
Species: Homo sapiens
Database: Harmonizome dataset Allen Brain Atlas Prenatal Human Brain Tissue Gene Expression Profiles
Set type: tissue
Association: gene-tissue associations by differential expression of gene across tissues
Measurement: gene expression by microarray

High expression (857):
SPTSSB, ITGB1BP2, DYNC1LI1, ZFHX2, HPSE2, PUSL1, PIK3R3, C20orf204, RGS16, CYSTM1, CIT, STRA13, MC4R, GADD45GIP1, NTAQ1, AP1S3, FZD9, ATP1B3, GALNT17, RHBDL3, CDKN1A, CALML3, ST20, MMS19, CMSS1,
PDE5A, ANO2, MCF2, YBX2, ADAM23, KLHL5, LEF1, PTH2, AKAP12, TADA3, ZAP70, VAT1, HMGCS1, LRRTM3, PYROXD2, AGXT2, SOST, SH3PXD2B, B3GNT7, CD47, RAB6C, MDS2, HDC, DPYSL5, CFAP144P1,
MB, SMPDL3B, MVK, MFSD11, FAM234B, NT5DC2, CDC42, PRICKLE1, TUBG1, PRKCQ, SMARCD3, CLRN1, SYT9, EPS8L1, EPHX1, CIP2A, BAD, SCP2, CHRFAM7A, DKK4, CACNA2D3, UBTD1, ACAT2, ZNF423, GAP43,
TLDC2, PANK3, CHRNA7, PFKL, STX1A, KLK10, TTC9, ARHGEF16, NTNG1, QTGAL, GTF3A, IL25, LMO1, HOMER2, KCND2, DERL1, SCMH1, UBE2D2, UNC13A, OLFM1, ADAP1, SLC67A1, MAP3K21, FXYD7, FSD1,
PTP4A3, MMAB, MLN, CHML, KCNQ3, MTMR2, CCDC124, UNC13C, CRTAC1, MAP1LC3B, FKBP3, RPP40, GFPT1, GDPD5, GNL2, TINCR, HSD11B2, RHEBL1, HK3, MRPL28, MYH15, USP32, GOLGA1, HSH2D, UPRT,
KLHL41, DNAH14, HACD1, MUC3B, ATP6V0B, ATXN1, NEDD8, CPNE4, NSUN5P2, ST8SIA6, NKD2, GALNT14, ANKEF1, PSMC1, GGH, PIP4K2C, SH2D3A, TMEM163, CFAP58, PCOLCE2, CMPK2, ADAM19, ACSL3, MGC12916, EPHA4,
NETO2, ZFP42, OTX2, CHGB, PIK3CD, ME3, UCP1, SNAI3, SPINT2, MATN3, SH3BGRL3, KCMF1, METTL21A, MARCHF3, PPL, CDK8, SYNDIG1L, YAF2, PYCR1, FKBP1B, HCFC1R1, OR6C2, TEX55, LOC100130100, IZUMO4,
ZHX1, LOC100126784, PRDX5, HEBP1, SPACA7, ASPSCR1, CRHR1, CDR2, HES4, STX11, EPCIP, ASCL4, CLTC, KRT39, PTK2B, NIPSNAP3A, RGS19, GLRA3, PAXX, FLJ45513, TNIP3, CYP19A1, MED24, CRIP2, KLK13,
CCNYL1, HHIP, HRAS, FBXO3, ALKBH6, HYAL3, GNLY, DCAF17, RASSF7, OR10A4, GUCY1A1, KCNH8, DNAAF1, SPOCK1, CLOCK, MEF2A, LRP1B, MGAT5B, ARG2, VPS52, NECAB2, GRB14, DMBX1, ANXA3, NTF3,
BMERB1, ZNF702P, SIN3B, IQCF3, LINC00467, INPP5A, PKP4, LOC392145, PTPN3, GJD4, RPS6KA1, RPUSD3, TUBG2, CTNNB1, NEK7, SOX14, SETDB2, MYOT, GLT1D1, KCNK10, B3GLCT, HPS1, DDA1, SH2D5, NTAN1,
SYNE3, ATP2B1, PF4V1, CAPZA3, PTPRQ, CYFIP2, NIPSNAP3B, LOC401913, TCF7L2, WDR1, TP53AIP1, TSPAN2, USP6, LRRC49, SYNJ1, RBM33, LRRC39, NT5C3B, ENTPD2, IGSF21, SYNE4, DMKN, KITLG, WSB2, WDR83,
DKK3, LGALS14, LYPD8, DENND1B, TMEM120A, DPYS, DCBLD1, AXDND1, NRXN1, ZFHX3, RAB15, C9, ELAPOR2, STPG1, DBNDD1, IDI1, ANKRD7, VDAC1, TBCB, CNTN4, FAM9B, SAMD5, ARHGDIG, RAB6A, TMOD3,
PAQR9, PARP8, CHRM2, TPM3, ADAMTS19, QRFPR, ZRANB3, ARF4, KRTDAP, YWHAZ, DYNC1H1, ZFYVE21, NR2F1-AS1, FBXL2, ZNHIT1, RASGEF1B, TMEM14A, C1orf53, KCNJ5, CRYBB2, FIGN, TBC1D8, TP53I3, FCHSD1, TMEM126A,
SURF2, PRKAR1B, PITRM1, FAM13B, CALHM5, LHX9, MRPS15, TRPM4, PDZK1IP1, UBA1, TMEM52, VPS8, NCCRP1, S100A10, ATP11C, PIN1P1, SNN, CTNS, SLC9A6, MYL12B, WNT2, HRC, TSPAN17, CPNE7, UNC5B-AS1,
ETNK2, PARP6, UROS, GRIN3A, MBD4, MTHFD2, KLF6, HSD11B1L, KLHL13, ICMT-DT, AP3S1, SEZ6L2, CCNB3, TNN, OTULINL, ODF2, EBF1, NECTIN3, TRPC1, LOC344967, LINC00207, SUCLA2, REG1A, CHST1, CRIP1,
C11orf87, CDS2, GNG4, RABIF, CADPS, HBEGF, DDHD2, AMZ2, ZNF658, PSMC1P4, FUCA1, FIG4, GUCY1B1, DDX1, PKIB, GPA33, SPRYD7, SLC9D1, MSMO1, RGPD4-DT, CNTN6, TPD52, FAM241B, PEF1, PLCB3,
EGFL7, TPMT, WDR41, CHST2, WLS, TPM3P9, LRRC36, GRID2, NAGS, PPFIA3, PPP2CA, NTM, LOC100129781, LIG4, SDR16C5, SDS, FAM209A, CASK, IL1RAPL1, TBC1D19, PPP2CB, LOC388955, OPTN, LOC100268168, IP6K3,
LAMC2, STOML1, ENO2, TRPM6, B3GNT3, STARD4, NBDY, TMEM41A, METTL5, STS, BDNF, TMEM184B, C19orf12, SLC27A4, PKM, CATSPERE, BMAL2, SEPTIN4, SLC25A10, DECR2, CASD1, CLPB, ATL1, XRRA1, ACOT7,
FDPS, DYNLT3, TMCC1, CHRNA2, NRDC, ASS1, DCXR, FAF1, STX19, MAP1LC3BP1, RNF220, DHX36, CARS2, TLCD3B, AARSD1, EPPK1, ECHS1, TTC29, C5orf52, PIGP, FAT3, FAM20C, ATP6V1C1, SLC35G2, SP6,
GFUS, KIFAP3, PRKAG2, YIPF1, NPR1, SEC23A, TESMIN, DDHD1, YWHAQ, TNFAIP1, GNB2, PTBP3, UBE2F, IL15, HSPA8, ULK2, ARMC9, DR1, CDC37, KLK1, ENTREP3, SRSF12, CFHR4, LAMTOR2, MMP21,
NRN1, VDAC1P1, DNAH6, UBE2E2, RTN2, CEP170B, DCTN1, FRAS1, ZNF343, TBCD, AFAP1-AS1, ZNF696, GPX1P1, SLC25A15, ELOC, SLC41A2, TMUB1, LIPH, TAMM41, NDFIP1, GNE, P2RX5, CDK10, ZNF521, PPP2R5B,
RNF125, KARS1, LDHD, NME2, LOC100129361, TUBA8, PTGER3, UQCC2, UBE2A, LINC02716, PRKCD, TMOD4, TNFRSF21, RARB, NQO1, CD83, NUTF2, SH3RF2, CPNE9, AKAP6, PALM2AKAP2, RPS6KA4, CYRIB, RSU1, IMPDH1,
ANKH, ISYNA1, GATA3, LOC150519, PPP3R2, VPS25, LARS2, ESPN, REXO2, BBS7, PHOSPHO2, ZNF630, SYNPO2L, PCLO, NCMAP, MGAT4C, RAB11A, COA3, DEFA5, LRRC40, LRFN5, STARD10, GSTP1, PSMC2, RAB33B,
STARD3NL, BAIAP2L1, STIMATE, RAB10, RASGRP2, USB1, MYOM1, PMEL, STK25, HMGCLL1, PPIAL4G, RPS6KC1, PITPNM1, CARD19, TRAPPC1, CCM2, PRKRA, PIP5KL1, EPHA1, OVOS1P, STAC, NOP10, THBS3, IDH1, ABHD12,
PPP2R5D, RARS2, ATP2A2, CTNNBIP1, BAIAP2L2, SLC66A1LP, CACNB1, TARS1, ERGIC1, SLC1A4, DSCR8, MAPRE3, RRAGB, SERPINB3, UMODL1, ST7-OT3, OR2T1, ADAM30, TLN2, SQLE, SLC12A8, FLJ37201, SLC25A33, CAPN12, CRYBG2,
FUT8, HMOX2, NECTIN1, MGST3, ST3GAL5, RNF14, PRDM11, NGLY1, LOC51145, ASB2, MAPK3, SYT1, MEIS3, THUMPD3, ADRM1, RAB3C, ASL, DENND1C, DCLK3, NDUFAF1, TSPEAR, SMIM19, CTNNA2, COL1A1, AAGAB,
RNF7, UBLCP1, FOXP2, RDH12, TPRG1L, SELENOI, SNAP91, GLYATL1P2, CLEC11A, CDKN2D, ITFG1, SCOC, TRHDE, SMYD2, POLD4, PEDS1, AP2B1, RAB40AL, SPAG7, CLC, ABHD12B, LRRC75A, GIPC1, PLEKHB1, INA,
EPB41L4B, USP31, PAMR1, SNTG1, NDUFS6, HINT1, PIN1, SEC11C, ZNF488, NPTN, MVD, RGMA, ISOC1, LOC391722, PTGIS, RRAGC, LGI4, PRIMA1, LINC01128, LOC729739, DUSP6, FRMPD2, CDKL4, ECPAS, NELL1,
SLC17A5, P4HA2, MRGPRX1, FAM185A, GYPE, PRSS23, ELFN1, SLC9B2, TXN, ZNF76, CLCNKB, JHY, SERPINA1, C2CD2, FNDC4, TMC6, PINK1, C17orf75, FAAP100, TIMM23, OR2M7, MTERF2, DPP3, LCMT1, SPRING1,
UBE2M, RIMS3, SERPINB9P1, CPEB3, SHISAL1, DEF8, FADS3, ZNF221, RIPPLY1, BANK1, CCZ1B, TMEM65, ST3GAL3, GNMT, RAP1GAP2, MGAT4B, ZFHX4-AS1, CHRNA6, PLXDC1, CATSPERZ, SUMO3, LGR6, TSBP1, CREB3L3, ZDHHC3,
HCCAT5, KPNA4, FITM2, GALNT9, FBXO40, ASNS, MUC21, PWWP2B, NBL1, MPV17L2, PLPPR3, SV2C, IGKV1D-8, CA10, SP5, MANBA, RAI1, LRSAM1, NAPSA, TUBB8, KIF5C, FBXO7, TRMT1L, PSMC1P9, RAB6B,
LAMTOR4, RASL10B, NIPA2, NUDT14, ACTRT3, COA8, COPS9, GUF1, SELENOW, PDGFB, ABR, PCBP3, POLR2L, MARCHF2, PCDH7, SLC17A6, PRL, C11orf24, FIGNL2, SERAC1, DZIP3, CDC27, STAMBP, CDH6, LINC00310,
LINC01558, EIF3J, GRIA4, DGCR5, ZNF470, ZNG1E, CD320, SYNPO2, LOC400684, TSR3, WASF1, VDAC3, EVL, RASSF5, MYOF, OPA1, TENT4B, SOD1, OPRM1, B3GAT2, SYT13, PVALB, STYX, MTHFD1L, SLC5A2,
SEC24B, IRF3, RABAC1, ARHGEF33, STING1, ZNF285, TTC13, FRY, SLC68A1, PSMB6, MPP2, GRM8, LIN37, ACTG1, KLHDC8B, ATP5PD, LSM4, MEAF6, GOT1, TOM1L1, SV2A, NUDT9, GPRASP3, PGP, PHYH,
DRAP1, SMIM24, PTPN20, FOXA1, RPS19BP1, DHRS12, U2AF1L4

Low expression (723):
IRS1, SULT1A2, ZBTB16, TNIP1, SYCP2L, CYP1B1, TMEM71, SNX25, LOC389332, RPL19, RAB29, LOC646903, ABI3BP, VAX1, NTN4, BHLHE22, LIAS, MS4A8, MOXD1, UIMC1, TSEN54, SCGN, CD226, GPC3, LMO7DN,
UTF1, NRIP2, MYO7B, MYH9, FAM225A, CD86, TEKT3, CRIM1, RPL13A, GJA3, HAPLN4, DNAI2, CNR1, NCR2, TAC3, SLC35F4, CALCB, LOC100130507, PEX6, DLX6, GUSBP2, CCDC14, WAS, MOB3B, KLHL21,
SAG, DLX5, DNASE2B, PLAC1, FLJ42393, OR8A1, PTF1A, CNKSR1, FLJ11292, TSLIG3B, LOC401242, KRTAP13-1, ALDH3B2, GRIA3, RPS4Y1, GPD1, CHRM1, PAPOLA, PHF12, CAMP, RTP5, NPY5R, HOXA-AS2, B3GNT9, C14orf93,
GPR135, GALNT1, C4orf50, FAM53B, FAM177B, PIK3R6, LINC00670, GAST, UBQLNL, HDAC4, GABRD, GABRA6, SKOR1, ABCB7, TXNIP, PNRC1, MARCO, CNDP1, ZNF571, MTCL1, SIRPD, BEST3, SP8, MSX1, TRIM14,
LINC01249, KLF5, STKLD1, KIAA1217, GUSBP11, HSPB8, GZMK, BCL2L11, ADRA2C, MAN1A1, SIPA1L1, AICDA, DDX3Y, RHOBTB3, GABRE, GOLGA8A, SFRP2, RBPJP6, TM4SF4, CIDEB, DCN, SRD5A2, EPB41L4A-AS1, SLC16A2, LOC440311,
ARSF, OR51G1, SLU7, EXOC3L4, C11orf86, LINC01191, RPL13AP6, XIST, NAT16, ST18, PLAG1, OMP, SLC6A20, OR8S1, FAM133B, PLD2, OR51M1, BAIAP2, SPTBN2, SNRNP48, TBC1D4, OR2T27, CHRM4, SLC9A4, KLHL14,
DEFB104A, PRR15L, RPS11, RPL13AP5, INTS10, RGL1, MAS1, RPS20, SPEN-AS1, HLA-F, MS4A7, HTR3A, CCDC81, TENT5B, CRYGS, RPL32, COX20, SLC16A9, LOC100288911, PAGR1, RPL23A, GLCCI1, CRYL1, NTNG2, TPBG,
F2RL1, COLCA1, RPRD1B, C2orf81, SLC51A, ZAR1, ITGB4, IGFBP2, MRPL43, SNED1, GRHL1, DIO2, ERBB4, DMBT1, PLA2G2D, HPCA, IL34, CCNO, DCAF16, PRKCA, CDH4, GUSBP3, LINC00260, SCN5A, ANKFY1,
RPS27, HOATZ, RPL13, RPL30, DLX1, LPL, RTP2, CHRNA9, TTLL2, GSTA2, TRIM17, RPL23, TYR, SACK1A, CDH26, GDF3, HSCB, RIPOR2, TRMT10B, CASZ1, NENF, TEKT2, TTLL3, GSX2, MEOX1,
SRPX2, IGF2BP2, PCDHB19P, GAS2L3, RBMX2, SDAD1, ZFAS1, CRTC3, ARL11, GRK7, RPL5, TAAR2, BDKRB1, CLCA1, FER1L6-AS2, IGDCC3, GZMB, PTCH1, LOC730183, RPL24, RO60, P2RY11, HDAC7, LOC90246, KRT27,
RSPH6A, GAS5, GPRC5B, TCF12, RPRML, SYTL5, LIMD1, MAFIP, ACSM2A, NEUROD2, BCL6, ERP27, C6, DAPP1, ZC3H10, RPL7A, C12orf57, RPS16, ABCC11, KRT71, SNORD81, PI16, TTTY6B, MEP1A, LOC645752,
SYNDIG1, RGSL1, SNHG32, KIR3DL3, C1QTNF7, WNT2B, GLA, NPHS1, PITX2, TSNARE1, MYO1G, RASEF, MYBPH, GPR20, MGC70870, POPDC1, AQP5, CIMAP1B, MBNL2, ZNF235, FDXR, CYP11B2, TAS2R40, ARHGEF35, MIRLET7BHG,
FGF23, HLA-F-AS1, FAM225B, RAD52, NUP210, WNT5B, TSPAN5, RPL35A, FKBP7, NPY, PNLIP, CACNG3, PAPLN, POPDC3, HLA-K, LRRFIP1, ACP4, KCNK5, RPL37A, RPL18, KRT5, IL18RAP, NPAS1, WDR5B, ADCY2,
MATN4, MUTYH, CXCR2, C1orf87, STARD5, CLLU1-AS1, NKX2-1, SFN, GLIPR2, ZNF395, ZNF185, PALS2, CNOT4, TXNDC15, RAB17, CLDN11, HYI, SPATA16, LCE2C, CALR, ENPP3, MALAT1, LOC390282, TTTY14, ZNF598,
SOWAHB, SPATS1, P2RY1, VPS37A, IFT70B, GPR176, ADGRG2, THAP10, DCDC2B, SPARCL1, RAX, RPL29P2, BTN3A1, TFAM, PRTFDC1, DMRTA1, LINC00597, SNX29, FRK, HSD17B2, LOC100190986, ECT2L, DELEC1, IRF1, ZNF812P,
CIB3, FIBCD1, ACACB, SAP18, OR51E1, TSSK1B, ZNF805, MYOC, ARMH4, MSI1, PRR34, H4C16, ARHGEF5, CR1, FOSL2, ITGB7, POU3F1, SRRM5, CAPSL, FRG2C, MPDZ, H3C13, MYH4, MXI1, CBFB,
FGF16, NR4A2, PCDHGB2, TBXAS1, SCGB1D1, H3C2, SGCZ, PPIF, OR6C76, BLOC1S5, AGO1, NEURL2, LCN2, TMPRSS15, ZSCAN26, RPL13AP20, C11orf96, AVIL, MOSMO, NUTM1, ALOX15B, GIP, LPP, CZIB, TLE6,
NAT10, HAND1, UGT2B11, CT47B1, POFUT1, PMS2P3, SNHG5, CBARP, SSBP3, SLC9A3, ALPK3, STAG3L1, NUMB, SNORA70, SNHG1, WDR13, ZNF14, MGC16275, SRSF10, TRIM38, GJB7, CDC42EP1, USP49, AARS2, MAP7,
LOC100132658, PTMA, FMC1, RPS14, RPL10A, LRTM3, PXN, ZNF273, AMBP, SLC22A6, THOC2, SLC29A4P1, EML3, ARL17A, LOC100129138, TSSK6, ZNF766, RPS19, SYT10, GGT6, CLEC2D, ZNF195, SLCO6A1, SDR16C6P, GALNT12,
RPS4X, SNX20, COLQ, CELSR2, CSNK1A1, CREBRF, LRP5, HIVEP3, FURIN, STK31, ABI3, PTER, TESK2, CCDC13, P2RY8, PRKG1, SYCP3, TRIM22, RNF148, HSPG2, SOX6, RSPO2, SLC5A3, SRMS, RPL23AP32,
RBM38, ARSB, LINC00917, LAIR2, RHPN2P1, NRTN, TPRG1, IRAK1, CYP4F2, STATH, DGCR8, FAM228A, PKD1L2, INSL4, TOR3A, PRDM10-DT, TAS2R30, LRGUK, SAP30L, PIEZO2, PDCD7, DEFB114, SLFN14, CUBN, MIA2,
PTX4, GTSF1, RPL3, R3HDML, TTC28, SOX4, GAS1, UST, SNRPD2, ACADVL, FLJ13744, FLJ44635, KLF3-AS1, EPSTI1, GPR137B, HDAC10, MS4A1, NFIX, UPK3A, FRAT2, ASCL1, GTPBP8, TRGV5, LRRC71, DYNLT2,
LIF, SMG6, LINC00622, LRRC31, ALDH3B1, TMEM132C, AFP, STRA6, THYN1, MELTF, ZNF260, RHBDD1, CDK4, CFAP73, EXOSC2, KCNA1, LINC01521, SOX15, PSMA8, MRPL53, LINC00921, DNAJB7, CCDC163, LINC01144, GGA1,
MRPL42P5, ELL2, ABCC5, CFAP100, WSB1, IL12B, DCP1A, GPR83, SLC10A7, TPT1, HLA-DOB, PYGM, CHTF18, CLEC18A, NFKBID, LINC00479, CHIT1, LINC00615, RPL28, STAG2, RPL6, SPR, ARID5A, LAD1, IRF6,
RPL37, SZT2, DVL2, RPL13AP3, NWD1, PPP6R1, MYH7B, GAL3ST2, COQ8A, XAB2, MYO1H, CCDC140, BROX, ZNF563, PCDHGB4, TNFSF8, ESF1, GABPB2, ZNF791, ACVR2B, UMPS, ARHGAP30, KIF27, MIR9-2HG, POLR3GL,
NFIB, SMIM10, LOC285074, ZNF256, DUSP9, H3C11, LOC441454, FERMT3, UQCC4, MPPED2, AQP7P1, CNPY2, RAI14, MAJIN, SLC47A1, ZSCAN4, NOP53, CPLX2, ARRDC4, CSKMT, PDCL2, GIPR, SLC11A1, IL16, SMA4,
FRAT1, EREG, RNF122, RPS23, CTBP2, TGS1, KRTAP9-2, LARP1BP1, FASTKD3, TGFB3, CALHM2, IGFBP4, TTTY15, GLP2R, BTG3, SPART-AS1, RPL17P50, ZNF112, ZNF184, SLC9A2, WFDC10A, OR1I1, ZNF775, RSPRY1, TAS2R43,
RPS4Y2, CYP1A2, ZNF536, CDH23, APOL4, RPL32P3, AMOTL1, NUDT9P1, SCN11A, C22orf31, DNAAF8, KCTD15, DMRTA2, EPHX4, P3H3, ZNRF4, TPT1P8, H3C12, CHST15, ZNF446, SPRED3, PROSER3, CIRSR, ITPRID1, NUDT1,
SLC51B, ANGEL1, RPL29, ARHGAP15, USP26, ATP6V1G1, DFFB, TNFRSF25, SNORD22, ACER2, RPS28, INO80C, CDH19, CSH2, CD200R1, ITIH2, POU3F3, FCSK, NUDT4, PANX2, COA4, FSTL4, ZDHHC19
